Organism: Homo sapiens
Source: Harmonizome dataset CTD Gene-Chemical Interactions
Set type: chemical
Association: gene-chemical associations by manual literature curation
Measurement: association by literature curation

Genes (8):
- ALB (albumin)
- PTGS2 (prostaglandin-endoperoxide synthase 2)
- CASP3 (caspase 3)
- RIPK1 (receptor interacting serine/threonine kinase 1)
- PTGER4 (prostaglandin E receptor 4)
- PTGS1 (prostaglandin-endoperoxide synthase 1)
- GPT (glutamic--pyruvic transaminase)
- PTGER2 (prostaglandin E receptor 2)

Set: sodium sulfite
Link: http://ctdbase.org/detail.go?type=chem&acc=C025026
